GO term: extracellular matrix
Species: Bos taurus
Database: Gene Ontology annotations
Description: A structure lying external to one or more cells, which provides structural support, biochemical or biomechanical cues for cells or tissues.
Identifier: GO:0031012
Synonyms: proteinaceous extracellular matrix
Parent terms: is a external encapsulating structure
Child terms with annotated genes: basement membrane (68); interstitial matrix (73); network-forming collagen trimer (6); specialized extracellular matrix (15); basement membrane/interstitial matrix interface (6)
Aspect: cellular component
Evidence codes: IBA biological aspect of ancestor; IDA direct assay; IEA electronic annotation; ISS sequence or structural similarity; NAS non-traceable author statement

Genes annotated directly (19):
- COCH (cochlin): located in, IEA; ISS | is active in, IBA
- COL11A1 (collagen type XI alpha 1 chain): is active in, IBA | located in, NAS PMID:17876790
- COL11A2 (collagen type XI alpha 2 chain): is active in, IBA | located in, NAS PMID:17876790
- COL2A1 (collagen type II alpha 1 chain): is active in, IBA; IEA | located in, NAS PMID:17876790; IEA
- DCN (decorin): located in, IDA PMID:15501918
- EPYC (epiphycan): is active in, IBA; IEA
- GPC1 (glypican 1): is active in, IBA | located in, IEA; ISS
- LPL (lipoprotein lipase): colocalizes with, IDA PMID:9188470
- MATN1 (matrilin 1): is active in, IBA | located in, NAS PMID:10660556; NAS PMID:1600245; IEA
- MATN3 (matrilin 3): is active in, IBA | located in, NAS PMID:10660556; IEA
- MFAP4 (microfibril associated protein 4): is active in, IBA | located in, ISS
- MGP (matrix Gla protein): located in, IEA | is active in, IBA
- MMP2 (matrix metallopeptidase 2): is active in, IEA | located in, IEA
- MMP9 (matrix metallopeptidase 9): is active in, IEA | located in, IEA
- OPTC (opticin): is active in, IBA | located in, ISS; IEA
- THBS1 (thrombospondin 1): is active in, IBA | located in, IEA; ISS
- THBS4 (thrombospondin 4): is active in, IBA | located in, ISS
- TIMP1 (TIMP metallopeptidase inhibitor 1): located in, IEA | is active in, IBA
- VWF (von Willebrand factor): located in, IEA; ISS | is active in, IBA

Genes annotated directly: located in, IEA; ISS (4):
- APOE (apolipoprotein E)
- FBLN5 (fibulin 5)
- TGFB1 (transforming growth factor beta 1)
- ZP2 (zona pellucida glycoprotein 2)

Genes annotated directly: located in, IEA (88):
A0AAA9S7Y7, A0AAF6ZDH4, ACAN, ADAMTS1, AMTN, ASPN, BGN, CCBE1, CCDC80, CILP, COL4A2, COL4A4, COL4A5, COL4A6, COL6A2, COL6A3, COL7A1, CPZ, EFEMP1, ELN, F6S132, FGF1, FMOD, FN1, FRRS1,
GLG1, GP6, GPC3, GPC5, GPC6, HAPLN1, HMCN1, HMCN2, HSD17B12, IHH, KAZALD1, LAMA1, LAMA5, LOC112441463, LOC132344423, LTBP4, MMP1, MMP11, MMP12, MMP13, MMP14, MMP15, MMP16, MMP17, MMP19,
MMP20, MMP23, MMP24, MMP25, MMP27, MMP28, MMP3, MMP7, MMP8, NID1, NID2, OLFML2A, OLFML2B, PODNL1, PTX3, PXDN, REELD1, RELN, SERPINE2, SHH, SNED1, SPARCL1, SPON2, TECTB, TFIP11,
TGM2, THSD4, TNC, TNFRSF11B, TNXB, TSPAN9, VIT, VWC2, WNT2, WNT4, WNT5A, WNT5B, WNT6

Genes annotated directly: is active in, IBA (80):
A0A3Q1M2T0 ADAMTS10 ADAMTS12 ADAMTS14 ADAMTS16 ADAMTS18 ADAMTS19 ADAMTS20 ADAMTS3 ADAMTS4 ADAMTS6 ADAMTSL1 ADAMTSL3 ADAMTSL5 AHSG ANGPT1 ANGPT2 ANGPT4 ANGPTL1 ANGPTL4 ANGPTL6 ANGPTL7 CCN4 CCN5 CCN6
COL10A1 COL17A1 COL18A1 COL1A2 COL23A1 COL4A1 COL5A3 COL6A1 COL6A6 COL8A2 COL9A2 COLEC12 CRELD1 CRELD2 DMP1 ECM2 ENAM F2 FBLN2 FBLN7 FBN1 FBN2 FCN1 FGB FGG
FGL1 FGL2 FIBCD1 FRAS1 FREM1 FREM2 FSTL3 HPSE HTRA1 LOC112442231 LOX LOXL1 LOXL2 LOXL3 LOXL4 LTBP2 LTBP3 OGN PLOD1 RARRES2 SPARC SPOCK2 SPON1 SSPO TGFBI
THBS2 TIMP2 TIMP3 TIMP4 VWA1

Genes annotated directly: is active in, IBA | located in, IEA (34):
ADAMTS15, ADAMTS2, ADAMTS5, ADAMTS8, ADAMTS9, ADAMTSL2, ADAMTSL4, AMELX, AMELY, CCN2, COL1A1, COL26A1, COL4A3, COL5A1, COMP, EMILIN1, FBLN1, GFOD2, GPC2, GPC4, HPSE2, LTBP1, MMRN1, MMRN2, OC90,
OTOG, PCSK6, PHOSPHO1, PLOD3, SSC5D, TECTA, TNN, TNR, UCMA

Genes annotated directly: located in, ISS (5):
- F3 (coagulation factor III, tissue factor)
- GPLD1 (glycosylphosphatidylinositol specific phospholipase D1)
- LUM (lumican)
- TGFB2 (transforming growth factor beta 2)
- ZP3 (zona pellucida glycoprotein 3)

Complexes and other annotated entities (4):
- Matrilin-1 - Matrilin-3 complex: located in, NAS PMID:10660556
- Tenascin-X complex: located in, NAS PMID:25793578
- Matrilin-1 complex: located in, NAS PMID:1600245
- Collagen type XI trimer variant 1: located in, NAS PMID:17876790

Further genes annotated to more specific terms (66):
- LAMB4
- PODN (podocan)
- EFEMP2 (EGF containing fibulin extracellular matrix protein 2)
- COL20A1 (collagen type XX alpha 1 chain)
- COL19A1 (collagen type XIX alpha 1 chain)
- LAMB3 (laminin subunit beta 3)
- COL14A1 (collagen type XIV alpha 1 chain)
- EFNA5 (ephrin A5)
- EGFLAM (EGF like, fibronectin type III and laminin G domains)
- BCAN (brevican)
- NCAN (neurocan)
- HAPLN2 (hyaluronan and proteoglycan link protein 2)
- DAG1 (dystroglycan 1)
- RBP3 (retinol binding protein 3)
- MFAP1 (microfibril associated protein 1)
- MATN4 (matrilin 4)
- EMILIN2 (elastin microfibril interfacer 2)
- IMPG1 (interphotoreceptor matrix proteoglycan 1)
- ZP4 (zona pellucida glycoprotein 4)
- COL16A1 (collagen type XVI alpha 1 chain)
- COL5A2 (collagen type V alpha 2 chain)
- SMOC1 (SPARC related modular calcium binding 1)
- TSKU (tsukushi, small leucine rich proteoglycan)
- HSPG2 (heparan sulfate proteoglycan 2)
- LAMB1 (laminin subunit beta 1)
- TINAG (tubulointerstitial nephritis antigen)
- FBN3 (fibrillin 3)
- PAPLN (papilin, proteoglycan like sulfated glycoprotein)
- MFAP2 (microfibril associated protein 2)
- COL12A1 (collagen type XII alpha 1 chain)
- CHADL (chondroadherin like)
- NTN1 (netrin 1)
- NTN5 (netrin 5)
- VCAN (versican)
- VWA2 (von Willebrand factor A domain containing 2)
- COL9A1 (collagen type IX alpha 1 chain)
- HAPLN4 (hyaluronan and proteoglycan link protein 4)
- COL6A5 (collagen type VI alpha 5 chain)
- NYX (nyctalopin)
- LOC530599 (laminin subunit beta-2)
- LAMA2 (laminin subunit alpha 2)
- COL21A1 (collagen type XXI alpha 1 chain)
- LAMC2 (laminin subunit gamma 2)
- COL9A3 (collagen type IX alpha 3 chain)
- ACHE (acetylcholinesterase)
- COL28A1 (collagen type XXVIII alpha 1 chain)
- HAPLN3 (hyaluronan and proteoglycan link protein 3)
- ANG (angiogenin, ribonuclease, RNase A family, 5)
- ENTPD2 (ectonucleoside triphosphate diphosphohydrolase 2)
- USH2A (usherin)
- LAMC3 (laminin subunit gamma 3)
- OMD (osteomodulin)
- COL15A1 (collagen type XV alpha 1 chain)
- ANXA2 (annexin A2)
- SMOC2 (SPARC related modular calcium binding 2)
- AGRN (agrin)
- IMPG2 (interphotoreceptor matrix proteoglycan 2)
- MEGF9 (multiple EGF like domains 9)
- LAMC1 (laminin subunit gamma 1)
- LAMB2 (laminin, beta 2 (laminin S))
- NELL1 (neural EGFL like 1)
- LAMA3 (laminin subunit alpha 3)
- MFAP5 (microfibril associated protein 5)
- LAMA4 (laminin subunit alpha 4)
- THBS3 (thrombospondin 3)
- SPOCK1 (SPARC (osteonectin), cwcv and kazal like domains proteoglycan 1)
